Organism: Homo sapiens
Source: Enrichr library Virus-Host PPI P-HIPSTer 2020
Set type: human proteins that interact, or are predicted to interact, with a virus or viral protein
Resource: http://phipster.org/

Genes (15):
- BAG3 (BAG cochaperone 3)
- BRCA1 (BRCA1 DNA repair associated)
- GRB2 (growth factor receptor bound protein 2)
- NPM1 (nucleophosmin 1)
- SFN (stratifin)
- SRC (SRC proto-oncogene, non-receptor tyrosine kinase)
- STAT1 (signal transducer and activator of transcription 1)
- STAT3 (signal transducer and activator of transcription 3)
- SUMO2 (small ubiquitin like modifier 2)
- YWHAB (tyrosine 3-monooxygenase/tryptophan 5-monooxygenase activation protein beta)
- YWHAE (tyrosine 3-monooxygenase/tryptophan 5-monooxygenase activation protein epsilon)
- YWHAG (tyrosine 3-monooxygenase/tryptophan 5-monooxygenase activation protein gamma)
- YWHAH (tyrosine 3-monooxygenase/tryptophan 5-monooxygenase activation protein eta)
- YWHAQ (tyrosine 3-monooxygenase/tryptophan 5-monooxygenase activation protein theta)
- YWHAZ (tyrosine 3-monooxygenase/tryptophan 5-monooxygenase activation protein zeta)

Gene list: Coxsackievirus A13 2a
